Gene set: regulation of cytokinesis (GO:0032465)
Species: Saccharomyces cerevisiae
Database: YeastEnrichr library GO Biological Process 2018
Set type: genes annotated to a Gene Ontology biological process

Genes (10):
BUD14 DBF2 KEL1 AIP1 IPL1 KEL2 SLI15 VRP1 EDE1 CDC14
